Ganglioside GT2 (d18:1/23:0)
Homo sapiens, Harmonizome dataset HMDB Metabolites of Enzymes

Link: http://www.hmdb.ca/metabolites/HMDB12046
Set type: metabolite
Association: protein-metabolite associations by manual literature curation
Measurement: association by literature curation

Genes (39):
GLTPD2 PIGZ PIGH CD1B CPTP PIGV PIGB PIGF PIGC PIGX PIGQ GLTP GPAA1 PIGL GBA2 GBGT1 LBP PIGY PIGO PIGK PIGS PIGG PIGW PIGA PLEKHA8P1
PIGU CD1C GM2A B3GALT5 PIGN B3GNT5 NPC2 PLEKHA8 CD1E CD1A PIGM PIGT PIGP CD1D
